Set: LOUCY
Species: Homo sapiens
Database: Harmonizome dataset CCLE Cell Line Gene CNV Profiles
Description: disease: T lymphocyte; acute lympho- blastic leukemia; t(16;20) translocation (Cell Line Ontology, CLO_0007375)
Set type: cell line
Association: gene-cell line associations by copy number variation of gene across cell lines
Measurement: copy number variation by microarray

High copy number (23):
LOC646938, LOC284009, ARHGEF10, FSTL5, CCDC60, RASGEF1B, CACNA2D3, RHD, SSX6P, PEAK1, ZBTB10, ZDHHC14, TEAD4, RFX3, FOXO3B, ZNF286B, FAM226A, FAM226B, SSBP2, LOC100288637, DDTL, GSTT2B, GOLGA8A

Low copy number (827):
GCN1 TCF7 PHOSPHO2-KLHL23 SNTB1 HAPSTR1 TNFRSF17 LITAF RMI2 BCAR4 DEXI NUBP1 TVP23A RSL1D1 ATF7IP2 GSPT1 MIR365A MIR193B BFAR MRTFB ERCC4 PLA2G10 MIR484 MIR3180-4 RRN3 MPV17L
MARF1 MIR4718 METTL22 TMEM114 TMEM186 ZER1 EPB41L4A MFAP3 MIR3141 SAP30L HAND1 PRM2 SOCS1 PRM3 PRM1 TNP2 EMP2 ZC3H7A CNOT8 GEMIN5 KIF4B MRPL22 LOC285629 RNF145 UBLCP1
ZBED8 MIR3142 C1QTNF2 PTTG1 SLU7 MIR146A ADRA1B PPP1R2B FABP6 HAVCR1 HAVCR2 TIMD4 NTAN1 GARIN3 LSM11 MED7 THG1L C5orf52 CLINT1 GABRA6 NIPAL4 C9orf78 AIF1L QRFP ENDOG
DOLK SH3GLB2 SPOUT1 PHYHD1 TBC1D13 LRRC8A EXOSC2 FAM114A2 ABCC6P2 MLST8 MIR4717 ECI1 PGP BRICD5 MIR3677 DNASE1L2 E4F1 RNPS1 MIR940 PRDM12 CRAT MIGA2 PKN3 LOC100506100 ZDHHC12
LOC652276 FLJ42627 MIR3178 TEDC2 CEMP1 TBC1D24 AMDHD2 NTN3 ATP6V0C CCNF ABCA17P ABCA3 ERVK13-1 PDPK1 KCTD5 PMM2 ZDHHC15 PRSS1 CIITA CLEC16A FAXDC2 NUP214 SNORA10 SNORA78 SNHG9
SNORA64 RPS2 MIR4516 SNORD60 MIR3180-5 RAB26 RPL3L SYNGR3 NPW NDUFB10 ZNF598 MSRB1 RNF151 FAHD1 MEIOB MIR3177 CDH6 HS3ST6 LINC00254 CCNG1 NUDCD2 FNDC9 LOC285626 IL12B CCNJL
TTC1 SOX30 GABRB2 TOR1A TOR1B PTGES NTMT1 ASB6 CYFIP2 TXNDC11 PARN LINC00963 DDX11L10 NCS1 GPR107 SET IER5L NUP188 KYAT1 LINC02913 LOC100272217 SPSB3 NUBP2 IGFALS CASKIN1
TRAF7 ASS1 RARS1 FBLL1 MIR103B1 MIR103A1 PANK3 DOLPP1 PRSS2 PRSS27 SRRM2-AS1 MAT2B HMMR CLCN5 CBY3 MIR378E GABRA1 SPATA31J1 TEKT5 SPDL1 NTHL1 NHERF2 GFER NOXO1 PKD1
MIR1225 TBL3 HAGH JPT2 UNKL TSR3 CCDC154 UQCC4 GNPTG GABRG2 LOC285627 C5orf58 LINC01366 PWWP2A ITK MIR3912 C9orf50 COL26A1 SNN USP7 FIBCD1 PTPA MRPS34 NME3 EME2
CPPED1 FUBP3 MIR218-2 LMF1 SOX8 FBXL16 CCDC78 METRN HAGHL ANTKMT CIAO3 CEP20 MAPK9 TBC1D9B MIR1229 LTC4S MGAT4B SCGB3A1 CNOT6 MIR340 MAML1 CANX PRSS21 ZG16B FLYWCH2
PRSS33 PRSS41 SRRM2 PRSS30P ELOB PRSS22 DNAJA3 HMOX2 VASN ABAT CORO7 NAGPA NAGPA-AS1 EEF2KMT ALG1 C16orf89 SEC14L5 MIR4634 DRD1 SFXN1 RUFY1 ZSCAN10 CLDN9 HCFC1R1 TNFRSF12A
CLDN6 MMP25 THOC6 LOC100128770 BICDL2 FLYWCH1 PAQR4 GREP1 PKMYT1 KREMEN2 MTRNR2L6 HNRNPH1 C1QTNF8 BAIAP3 SSTR5 TSC2 C9 CLCN7 TMEM204 SSTR5-AS1 KCNMB1 MSX2 NPM1 FGF18 PRRX2
IFT22 ZNF205 ZNF213 ZNF205-AS1 FOXI1 RMND5B NHP2 N4BP3 GMCL2 FAM153CP PRR25 GNG13 PROP1 WDR47 DBN1 F12 PRR7 PFN3 DDX41 FAM193B DOK3 TMED9 B4GALT7 PDLIM7 PRR7-AS1
GRK6 ATP9A CDHR2 RNF44 GPRIN1 KIAA1191 ARL10 HIGD2A NOP16 ZNF454 SNCB MIR4281 ZNF879 ZNF354C LOC100507387 ATP10B MCRIP2 METTL26 WFIKKN1 WDR24 SQSTM1 MRNIP FLT4 RNF130 LOC100268168
RPL26L1 DUSP1 DNAAF8 SEPTIN12 SMIM22 ZNF500 CDIP1 C16orf96 NMRAL1 ROGDI UBN1 CPEB4 PAM16 GLIS2 CORO7-PAM16 LOC100507501 TFAP4 FNBP1 IL32 SNORA74B CREBRF NKX2-5 BOD1 WWC1 UBE2I
CRAMP1 TPSB2 TPSAB1 LINC00705 MANCR TLX3 RANBP17 OR1F2P ZNF200 OR1F1 LINC00921 ZNF263 ZNF75A TIGD7 ATP6V0E1 NMUR2 SLC34A1 BMERB1 FGFR4 OR2Y1 ABL1 EBF1 GRIA1 LINC00847 HEIH
MAPK8IP3 MGAT1 ZFP62 TARP FAF2 CLTB AACSP1 SIMC1 RHBDL1 MIR662 C5orf24 CAMLG DDX46 SEC24A SAR1B XTBD1 MGRN1 NUDT16L1 UBALD1 ANKS3 EIF4E1B NSG2 C5orf47 GABRP CPLX2
FLJ16171 BNIP1 MIR585 STC2 LOC285593 SAP30L-AS1 LARP1 PTX4 NHLRC4 PIGQ BTNL9 ADAM19 SGCD PRR35 MEFV NLRC3 ZSCAN32 OR2C1 ZNF174 MTRNR2L4 DECR2 IFT38 C16orf90 PHYKPL HNRNPAB
RGS14 RAB24 MXD3 PRELID1 LMAN2 LOC202181 ZNF346 MIR3661 NEURL1B ZNF286A FBXW11 CLK4 ZNF354A ZNF354B ZFP2 MAP1A LOC643201 WDR90 JMJD8 STUB1 RHOT2 GFPT2 THOC3 ERGIC1 MSLN
CATSPER3 QRFPR TXNDC15 MIR4461 PCBD2 UBE2B CDKL3 SKP1 ZNF597 NAA60 SLX4 ADCY9 HOMER2 MIR4638 HK3 TPSD1 MIR5587 LINC00235 CAPN15 MIR3176 UIMC1 LCP2 USP20 TRIM41 CHTF18
GRM6 NME4 LOC100134368 ADAMTS2 TSPAN17 EFCAB9 UBTD2 SH3PXD2B PGAP6 CARHSP1 GLYR1 SRL SNX29 OR2V1 UNC5A TRIM52 TELO2 PPP2CA MRPL28 JADE2 RAB11FIP3 PPL MYH11 NDE1 IFT140
TRIM7 RAB40C C5orf15 FLNC UBE2E2 MIR4460 HBM HBQ1 HBA2 HBA1 POLR3K SNRNP25 GRIN2A OR2V2 RASGEF1C PDLIM4 MIR3936 SLC22A4 IL3 P4HA2 LAMC3 NOMO1 HSPA4 LEAP2 ZCCHC10
UQCRQ SOWAHA GDF9 SHROOM1 IL4 IL13 SEPTIN8 CCNI2 VDAC1 MIR1289-2 MIR4633 ISOC1 MINAR2 NPIPA1 MIR3660 ABCC6 DNASE1 RPS6KA6 GALNT10 MIR3936HG CETN3 CSF2 ACSL6 GRAMD2B NSD1
AFF4 IL5 KIF3A RAD50 SLC27A6 PDXDC1 LUC7L EPB41L4A-AS2 PAMR1 SLC44A5 MIR2277 NR2F1 POLR3G MBLAC2 PDE3A SNCAIP-AS3 SNCAIP PHAX ALDH7A1 IRF1 C5orf63 PRRC1 RPUSD1 LOC100289673 MPG
SPMIP10 PDIA2 ARHGDIG ST8SIA4 HBZ TMED7-TICAM2 TICAM2 TMED7 ATG12 CDO1 LOC100505841 LOX TRAP1 SRFBP1 ARL14EPL LINC00992 INSYN2B ABCC1 ARRDC3-AS1 ARRDC3 LYSMD3 CEP120 SNX2 ADAMTS19 SNORD96A
FAM170A MARCHF3 CTXN3 LINC01023 RHBDF1 CCDC112 PGGT1B TRIM36 LOC100133050 SLC12A2-DT SLC12A2 RGMB-AS1 RGMB FNIP1 NPRL3 LOC100289230 FEM1C MVD IL17C CYBA RIOK2 LYRM7 HINT1 HRH2 AP3S1
ZNF474 MACIR GIN1 PPIP5K2 LVRN FTMT SLC22A5 SEMA6A NR2F1-AS1 FBN2 PRDM6 PPIC LOC400558 SLC22A31 CDH15 SNAI3 SPATA2L ZNF276 VPS9D1 VPS9D1-AS1 SPATA33 CHMP1A CDK10 DPEP1 SLCO4C1
CARINH TSSK1B YTHDC2 FAM174A RGS11 MIR5189 ZFPM1 LINC00304 CHD1 SLC25A46 PAM MEF2C NUDT12 TMEM232 CSNK1G3 SNORA13 EPB41L4A-AS1 DCP2 SNORD68 STARD4 TSLP SLCO6A1 FANCA ACSF3 HLA-DRB1
AXIN1 FAM234A ZNF469 POU5F2 MARCHF11 DTWD2 KCNIP1 APRT CDT1 CREBBP SNORD95 NREP-AS1 FSTL4 ZNF778 SNAI3-AS1 CHSY3 HSD17B4 MEGF10 MAN2A1 SPG7 KCNN2 ZC3H18 RAPGEF6 CDC42SE2 SNX24
PABPN1L TRAPPC2L RACK1 CAMK4 LMNB1 RNF166 CPNE7 NREP SLF1 PRR16 ZCCHC14 JPH3 WDR36 LOC100287036 CA5A CLEC7A CLEC1A KLRC4 CDC73 KLRC3 SPIRE2 MC1R TUBB3 CENPBD1P TCF25
DEF8 CLEC12A KLRF2 KLRF1 CLEC2A CLEC12B CLEC9A CLEC2B PRDM7 CD69 KLRA1P MAGOHB TMEM266 TAS2R10 TAS2R9 TAS2R7 TAS2R8 STYK1 TAS2R13 PRR4 PRH1 TAS2R50 PRH2 TAS2R14 DOCK2
ZNF608 TAS2R42 SLC7A5 KLRD1 GABARAPL1 KLRK1 KLRC4-KLRK1 GRHL2 NCAM2 AFG3L1P KLRC1 KLK15 CLEC1B ADGRV1 CLECL1 KLHDC4 TAS2R30 PRB3 URAHP GAS8-AS1 DRC4 RAB9BP1 YBX3 TAS2R20 FER
TAS2R31 STK10 PRB4 FAM153B EFNA5 GALNS DMXL1 TAS2R46 CBFA2T3 RPL13 LINC01252 OLR1 SEMA6D APC DBNDD1 TPSG1 STARD4-AS1 PJA2 TMEM52B REEP5 MANSC1 LOH12CR2 ARB2A FBXL17 MCTP1
LOC649352 CDKN1B
